Organism: Homo sapiens
Source: Gene Ontology annotations
Aspect: cellular component
Evidence codes: IBA biological aspect of ancestor; IDA direct assay

Genes annotated directly (2):
- BCL3: part of, IDA PMID:9407099; IBA
- NFKB2 (nuclear factor kappa B subunit 2): part of, IDA PMID:9407099

GO term: Bcl3/NF-kappaB2 complex
A protein complex containing one Bcl protein and one or more copies of NF-kappaB2; formation of complexes of different stoichiometry depends on the Bcl3:NF-kappaB2 ratio, and allow Bcl3 to exert different regulatory effects on NF-kappaB2-dependent transcription.
Identifier: GO:0033257
Synonyms: Bcl3-p52 complex
Parent terms: is a I-kappaB/NF-kappaB complex
